GNF-PF-1969
Homo sapiens, DGIdb

Targets (13):
- CBX1 (chromobox 1): DTC
- POLK (DNA polymerase kappa): DTC
- ATAD5 (ATPase family AAA domain containing 5): DTC
- VDR (vitamin D receptor): DTC
- DRD1 (dopamine receptor D1): DTC
- EHMT2 (euchromatic histone lysine methyltransferase 2): DTC
- USP1 (ubiquitin specific peptidase 1): DTC
- MTOR (mechanistic target of rapamycin kinase): DTC
- FEN1 (flap structure-specific endonuclease 1): DTC
- ATXN2 (ataxin 2): DTC
- MPHOSPH8 (M-phase phosphoprotein 8): DTC
- RGS4 (regulator of G protein signaling 4): DTC
- KAT2A (lysine acetyltransferase 2A): DTC
